Set: Abnormal Circulating Lipid Level MP:0003949
Species: Mus musculus
Database: Enrichr library MGI Mammalian Phenotype Level 4 2024
Set type: genes associated with a phenotype
Resource: http://www.informatics.jax.org/

Genes (26):
- Abcg5 (ATP binding cassette subfamily G member 5)
- Apoe (apolipoprotein E)
- Bbs4 (Bardet-Biedl syndrome 4)
- Bhmt (betaine-homocysteine methyltransferase)
- Brd2 (bromodomain containing 2)
- Cavin1 (caveolae associated 1)
- Ces1g (carboxylesterase 1G)
- Chd7 (chromodomain helicase DNA binding protein 7)
- Cnot6l (CCR4-NOT transcription complex, subunit 6-like)
- Fabp2 (fatty acid binding protein 2, intestinal)
- Fads1 (fatty acid desaturase 1)
- Fndc5 (fibronectin type III domain containing 5)
- Ghr (growth hormone receptor)
- Ldlr (low density lipoprotein receptor)
- Lepr (leptin receptor)
- Mttp (microsomal triglyceride transfer protein)
- Pcdh15 (protocadherin 15)
- Pck1 (phosphoenolpyruvate carboxykinase 1, cytosolic)
- Phyh (phytanoyl-CoA hydroxylase)
- Cd36 (CD36 molecule)
- Sptlc1 (serine palmitoyltransferase, long chain base subunit 1)
- Sptlc2 (serine palmitoyltransferase, long chain base subunit 2)
- THUMPD3-AS1
- Tlr2 (toll-like receptor 2)
- Umod (uromodulin)
- Zeb1 (zinc finger E-box binding homeobox 1)
